columnar/cuboidal epithelial cell differentiation
Homo sapiens, Harmonizome dataset GO Biological Process Annotations 2015

The process in which a relatively unspecialized cell acquires specialized features of a columnar/cuboidal epithelial cell. A columnar/cuboidal epithelial cell is a cell usually found in a two dimensional sheet with a free surface. Columnar/cuboidal epithelial cells take on the shape of a column or cube. (Gene Ontology, GO_0002065)

Link: http://amigo.geneontology.org/amigo/term/GO:0002065
Set type: biological process

Genes (52):
- BCL2 (BCL2 apoptosis regulator)
- EDN3 (endothelin 3)
- WNT4 (Wnt family member 4)
- SOX4 (SRY-box transcription factor 4)
- MLPH (melanophilin)
- PROX1 (prospero homeobox 1)
- MEF2C (myocyte enhancer factor 2C)
- FGF8 (fibroblast growth factor 8)
- TP63 (tumor protein p63)
- CITED1 (Cbp/p300 interacting transactivator with ED-rich tail 1)
- PDX1 (pancreatic and duodenal homeobox 1)
- SOX10 (SRY-box transcription factor 10)
- GATA4 (GATA binding protein 4)
- KIT (KIT proto-oncogene, receptor tyrosine kinase)
- USP13 (ubiquitin specific peptidase 13)
- BLOC1S6 (biogenesis of lysosomal organelles complex 1 subunit 6)
- FGFR2 (fibroblast growth factor receptor 2)
- RAB27A (RAB27A, member RAS oncogene family)
- GLI3 (GLI family zinc finger 3)
- MREG (melanoregulin)
- B9D1 (B9 domain containing 1)
- AGR2 (anterior gradient 2, protein disulphide isomerase family member)
- RXRA (retinoid X receptor alpha)
- MITF (melanocyte inducing transcription factor)
- EDNRB (endothelin receptor type B)
- WNT11 (Wnt family member 11)
- OCA2 (OCA2 melanosomal transmembrane protein)
- HOXA5 (homeobox A5)
- RFX6 (regulatory factor X6)
- SPDEF (SAM pointed domain containing ETS transcription factor)
- BMP2 (bone morphogenetic protein 2)
- BCCIP (BRCA2 and CDKN1A interacting protein)
- NOTCH1 (notch receptor 1)
- SAV1 (salvador family WW domain containing protein 1)
- PAX6 (paired box 6)
- NKX6-3 (NK6 homeobox 3)
- HPS1 (HPS1 biogenesis of lysosomal organelles complex 3 subunit 1)
- SOX11 (SRY-box transcription factor 11)
- HPS4 (HPS4 biogenesis of lysosomal organelles complex 3 subunit 2)
- GATA5 (GATA binding protein 5)
- TYRP1 (tyrosinase related protein 1)
- ASCL1 (achaete-scute family bHLH transcription factor 1)
- INSM1 (INSM transcriptional repressor 1)
- PTK6 (protein tyrosine kinase 6)
- WDR77 (WD repeat domain 77)
- GATA6 (GATA binding protein 6)
- FOXA1 (forkhead box A1)
- RFX3 (regulatory factor X3)
- HPS6 (HPS6 biogenesis of lysosomal organelles complex 2 subunit 3)
- LRMDA (leucine rich melanocyte differentiation associated)
- MYO5A (myosin VA)
- NEUROD1 (neuronal differentiation 1)
